Organism: Homo sapiens
Source: Human Phenotype Ontology gene annotations

Genes with this phenotype in their diseases (1):
- HGD (homogentisate 1,2-dioxygenase): Alkaptonuria (ORPHA:56, frequent)

Phenotype: Oil-drop brown pigmentation of the corneal limbus
Brown pigment spots in the limbus (border between the cornea and the sclera).
Identifier: HP:6000027
Parent terms: is a Pigmentation of the sclera
